GO term: positive regulation of axonogenesis
Species: Mus musculus
Database: Gene Ontology annotations
Description: Any process that activates or increases the frequency, rate or extent of axonogenesis.
Identifier: GO:0050772
Synonyms: up regulation of axonogenesis; up-regulation of axonogenesis; upregulation of axonogenesis
Parent terms: is a positive regulation of cell projection organization; is a positive regulation of neurogenesis; is a regulation of axonogenesis
Regulates: positively regulates axonogenesis
Child terms with annotated genes: positive regulation of axon extension (57); positive regulation of collateral sprouting (14)
Aspect: biological process
Evidence codes: IBA biological aspect of ancestor; IDA direct assay; IEA electronic annotation; IGI genetic interaction; IMP mutant phenotype; ISO sequence orthology; ISS sequence or structural similarity

Genes annotated directly (23):
- Nrdc (nardilysin convertase): involved in, IMP PMID:19935654
- Stk25 (serine/threonine kinase 25 (yeast)): acts upstream of or within, IGI with Dab1 (positively regulates axonogenesis) PMID:21111240; IGI with Stk11 (positively regulates axonogenesis) PMID:21111240; IMP (positively regulates axonogenesis) PMID:21111240
- Amigo1 (adhesion molecule with Ig like domain 1): involved in, ISO; IEA; ISS PMID:12629050
- Map6 (microtubule-associated protein 6): involved in, IBA; ISO
- Tiam1 (T cell lymphoma invasion and metastasis 1): acts upstream of or within, IMP PMID:14988728 | involved in, ISO
- Slitrk1 (SLIT and NTRK-like family, member 1): involved in, ISS; IEA; ISO
- Map2k1 (mitogen-activated protein kinase kinase 1): acts upstream of or within, IGI with Map2k2 PMID:24733831; IGI with Braf PMID:24733831 | involved in, IEA
- Skil (SKI-like proto-oncogene): involved in, ISO; IEA
- Plxnb2 (plexin B2): acts upstream of or within, IGI with Sema4d PMID:15330859 | involved in, IBA
- Golga2 (golgin A2): acts upstream of or within, IMP (positively regulates axonogenesis) PMID:21111240
- Ntrk2 (neurotrophic tyrosine kinase, receptor, type 2): involved in, ISS; ISO
- Stk11 (serine/threonine kinase 11): acts upstream of or within, IGI with Stk25 (positively regulates axonogenesis) PMID:21111240
- Sema4d (sema domain, immunoglobulin domain (Ig), transmembrane domain (TM) and short cytoplasmic domain, (semaphorin) 4D): acts upstream of or within, IDA (positively regulates axonogenesis) PMID:15330859; IGI with Plxnb1 (positively regulates axonogenesis) PMID:15330859; IGI with Plxnb2 (positively regulates axonogenesis) PMID:15330859; IGI with Ngf (positively regulates axonogenesis) PMID:15330859; 1 more | involved in, IEA
- Robo2 (roundabout guidance receptor 2): involved in, ISS; ISO
- Zeb2 (zinc finger E-box binding homeobox 2): acts upstream of or within, IMP PMID:25741725
- Map2k2 (mitogen-activated protein kinase kinase 2): acts upstream of or within, IGI with Map2k1 PMID:24733831; IGI with Braf PMID:24733831 | involved in, IEA
- Braf (B-Raf proto-oncogene, serine/threonine kinase): acts upstream of or within, IGI with Map2k1 PMID:24733831; IGI with Map2k2 PMID:24733831; IMP PMID:24733831
- Metrn (meteorin, glial cell differentiation regulator): acts upstream of or within, IDA (positively regulates axonogenesis) PMID:15085178 | involved in, IBA
- Plxnb1 (plexin B1): acts upstream of or within, IGI with Sema4d PMID:15330859 | involved in, IBA
- Rufy3 (RUN and FYVE domain containing 3): acts upstream of or within, IDA (occurs in hippocampal neuron) PMID:24720729
- Nin (ninein): acts upstream of or within, IGI with Zeb2 (occurs in brain) PMID:25741725
- Nefl (neurofilament, light polypeptide): acts upstream of or within, IMP (positively regulates axonogenesis) PMID:7946341
- Shox2 (SHOX homeobox 2): involved in, IMP PMID:21156168

Genes annotated directly: involved in, ISO (8):
- Ache (acetylcholinesterase)
- Cyfip1 (cytoplasmic FMR1 interacting protein 1)
- Dixdc1 (DIX domain containing 1)
- Ilk (integrin linked kinase)
- Picalm (phosphatidylinositol binding clathrin assembly protein)
- Robo1 (roundabout guidance receptor 1)
- Snap91 (synaptosomal-associated protein 91)
- Trak1 (trafficking protein, kinesin binding 1)

Genes annotated directly: involved in, IBA (4):
- Chodl (chondrolectin)
- Plxnc1 (plexin C1)
- Plxnd1 (plexin D1)
- Plxnb3 (plexin B3)

Further genes annotated to more specific terms (65):
- Adcy10 (adenylate cyclase 10)
- Adnp (activity-dependent neuroprotective protein)
- Anapc2 (anaphase promoting complex subunit 2)
- Apoe (apolipoprotein E)
- Arhgap32 (Rho GTPase activating protein 32)
- Bcl11a (BCL11 transcription factor A)
- Bdnf (brain derived neurotrophic factor)
- Bmpr2 (bone morphogenetic protein receptor type 2)
- Cdh2 (cadherin 2)
- Cdh4 (cadherin 4)
- Cdkl5 (cyclin dependent kinase like 5)
- Crabp2 (cellular retinoic acid binding protein II)
- Ctnnd2 (catenin delta 2)
- Cxcl12 (C-X-C motif chemokine ligand 12)
- Dbn1 (drebrin 1)
- Dcx (doublecortin)
- Disc1 (disrupted in schizophrenia 1)
- Dscam (DS cell adhesion molecule)
- Efna5 (ephrin A5)
- Eif2b2 (eukaryotic translation initiation factor 2B, subunit 2 beta)
- Eif4g2 (eukaryotic translation initiation factor 4, gamma 2)
- Ep300 (E1A binding protein p300)
- Fn1 (fibronectin 1)
- Fxn (frataxin)
- Gdi1 (GDP dissociation inhibitor 1)
- Golga4 (golgin A4)
- Gsk3b (glycogen synthase kinase 3 beta)
- Islr (immunoglobulin superfamily containing leucine-rich repeat)
- Islr2 (immunoglobulin superfamily containing leucine-rich repeat 2)
- Ist1 (IST1 factor associated with ESCRT-III)
- Jup (junction plakoglobin)
- L1cam (L1 cell adhesion molecule)
- Limk1 (LIM domain kinase 1)
- Lpar3 (lysophosphatidic acid receptor 3)
- Lrp1 (low density lipoprotein receptor-related protein 1)
- Macf1 (microtubule-actin crosslinking factor 1)
- Map1b (microtubule-associated protein 1B)
- Map3k13 (mitogen-activated protein kinase kinase kinase 13)
- Mapt (microtubule-associated protein tau)
- Megf8 (multiple EGF-like-domains 8)
- Myo5b (myosin VB)
- Ndel1 (nudE neurodevelopment protein 1 like 1)
- Ngf (nerve growth factor)
- Nrp1 (neuropilin 1)
- Ntn1 (netrin 1)
- Ntrk3 (neurotrophic tyrosine kinase, receptor, type 3)
- Pafah1b1 (platelet-activating factor acetylhydrolase, isoform 1b, subunit 1)
- Pak1 (p21 (RAC1) activated kinase 1)
- Pou4f2 (POU domain, class 4, transcription factor 2)
- Rnd2 (Rho family GTPase 2)
- Rtn4 (reticulon 4)
- Sema5a (sema domain, seven thrombospondin repeats (type 1 and type 1-like), transmembrane domain (TM) and short cytoplasmic domain, (semaphorin) 5A)
- Sema7a (sema domain, immunoglobulin domain (Ig), and GPI membrane anchor, (semaphorin) 7A)
- Shtn1 (shootin 1)
- Smurf1 (SMAD specific E3 ubiquitin protein ligase 1)
- Srf (serum response factor)
- Tnfrsf12a (tumor necrosis factor receptor superfamily, member 12a)
- Trpc5 (transient receptor potential cation channel, subfamily C, member 5)
- Trpv2 (transient receptor potential cation channel, subfamily V, member 2)
- Twf2 (twinfilin actin binding protein 2)
- Vegfa (vascular endothelial growth factor A)
- Vim (vimentin)
- Wnt3 (WNT family member 3)
- Wnt3a (WNT family member 3A)
- Zfyve27 (zinc finger, FYVE domain containing 27)
